rno-miR-6321
Rattus norvegicus, miRDB v6.0

Method: targets predicted by MirTarget, scored from 50 to 100; a score above 80 is most likely real

Predicted targets, score 80 to 90 (44):
- Hipk1 (homeodomain interacting protein kinase 1)
- Gmfb (glia maturation factor, beta)
- Prss8 (serine protease 8)
- Lrrc14 (leucine rich repeat containing 14)
- Chga (chromogranin A)
- Igf1r (insulin-like growth factor 1 receptor)
- Gnpda2 (glucosamine-6-phosphate deaminase 2)
- Kcnd3 (potassium voltage-gated channel subfamily D member 3)
- Rbsn (rabenosyn, RAB effector)
- Eif5b (eukaryotic translation initiation factor 5B)
- Ltn1 (listerin E3 ubiquitin protein ligase 1)
- Zfp423 (zinc finger protein 423)
- Znrf2 (zinc and ring finger 2)
- Cyyr1 (cysteine and tyrosine rich 1)
- Plppr4 (phospholipid phosphatase related 4)
- Usp9x (ubiquitin specific peptidase 9, X-linked)
- Ppm1d (protein phosphatase, Mg2+/Mn2+ dependent, 1D)
- Usp24 (ubiquitin specific peptidase 24)
- Ezh1 (enhancer of zeste 1 polycomb repressive complex 2 subunit)
- Psip1 (PC4 and SRSF1 interacting protein 1)
- Mylip (myosin regulatory light chain interacting protein)
- Gpm6a (glycoprotein m6a)
- Lrrc57 (leucine rich repeat containing 57)
- Ddx28 (DEAD-box helicase 28)
- Sinhcaf (SIN3-HDAC complex associated factor)
- Nifk (nucleolar protein interacting with the FHA domain of MKI67)
- Ly49s5 (Ly49 stimulatory receptor 5)
- Scn2a (sodium voltage-gated channel alpha subunit 2)
- Tardbp (TAR DNA binding protein)
- Yipf5 (Yip1 domain family, member 5)
- Kdm4a (lysine demethylase 4A)
- Wdr20 (WD repeat domain 20)
- Gtf2h1 (general transcription factor IIH subunit 1)
- Chst7 (carbohydrate sulfotransferase 7)
- Tceanc2 (transcription elongation factor A N-terminal and central domain containing 2)
- Pde11a (phosphodiesterase 11A)
- Cyp3a18 (cytochrome P450, family 3, subfamily a, polypeptide 18)
- Zfand5 (zinc finger AN1-type containing 5)
- Cnot7 (CCR4-NOT transcription complex, subunit 7)
- Ap3m1 (adaptor related protein complex 3 subunit mu 1)
- Camta1 (calmodulin binding transcription activator 1)
- Ube3b (ubiquitin protein ligase E3B)
- Klhl8 (kelch-like family member 8)
- Ly49i2 (Ly49 inhibitory receptor 2)

Predicted targets, score 90 to 100 (17):
G6pc1, Fign, Slc40a1, Rttn, Ptprz1, Nfyb, Rhot1, Slc6a17, Ubxn8, Mgat4a, Serpina3n, Hspa9, Snx27, Nqo2, Eloc, Arhgef7, Lrrc39

Transcript models since retired from RefSeq, score 80 or more (1):
- NM_001009488
